Organism: Caenorhabditis elegans
Source: Gene Ontology annotations
Aspect: biological process
Evidence codes: IBA biological aspect of ancestor; IEA electronic annotation; IGI genetic interaction; IMP mutant phenotype

Genes annotated directly (40):
- aph-1 (Gamma-secretase subunit aph-1): involved in, IMP PMID:12110170
- aph-2 (Nicastrin): involved in, IMP PMID:10804188
- apr-1 (Adenomatous polyposis coli protein;Adenomatous polyposis coli protein-related protein 1): involved in, IMP PMID:10766743
- atg-18 (Autophagy-related protein 18): involved in, IGI with ced-4 PMID:21285529
- atp-2 (ATP synthase subunit beta, mitochondrial): involved in, IMP PMID:11410594
- bub-1 (Mitotic checkpoint serine/threonine-protein kinase bub-1): involved in, IMP PMID:19526056
- ced-10 (Ras-related protein ced-10): involved in, IMP PMID:20126385
- ced-4 (Cell death protein 4): involved in, IGI with atg-18 PMID:21285529
- cyp-31A2 (CYtochrome P450 family): involved in, IGI with cyp-31A3 PMID:19368796
- cyp-31A3 (CYtochrome P450 family): involved in, IGI with cyp-31A2 PMID:19368796
- dsh-1 (DiSHevelled related): involved in, IEA
- dsh-2 (DiSHevelled related): involved in, IMP PMID:19389360; IEA
- elpc-1 (Elongator complex protein 1): involved in, IGI with tut-1 PMID:19593383
- elpc-3 (Elongator complex protein 3): involved in, IGI with tut-1 PMID:19593383
- eya-1 (Protein phosphatase eya-1): involved in, IMP PMID:16154558
- inx-3 (Innexin-3): involved in, IMP PMID:12679112
- itr-1 (Inositol 1,4,5-trisphosphate receptor itr-1): involved in, IMP PMID:11950942
- kal-1 (WAP-type 'four-disulfide core): involved in, IMP PMID:11874923
- let-502 (Rho-associated protein kinase let-502): involved in, IBA
- mel-11 (cGMP-dependent protein kinase interacting domain-containing protein): involved in, IGI with let-502, pak-1, mrck-1 PMID:19675126
- mig-5 (Segment polarity protein dishevelled homolog mig-5): involved in, IMP PMID:16899238; IGI with dsh-2 PMID:19298786; IEA
- mig-6 (Papilin): involved in, IMP PMID:11076767
- mom-1 (Protein-serine O-palmitoleoyltransferase porcupine): involved in, IMP PMID:9288750
- mom-2 (Protein mom-2): involved in, IMP PMID:9288750
- mom-5 (Protein mom-5): involved in, IMP PMID:20126385; IMP PMID:9288750
- mrck-1 (Serine/threonine-protein kinase mrck-1;non-specific serine/threonine protein kinase): involved in, IGI with let-502 PMID:19675126
- mup-2 (Troponin T): involved in, IMP PMID:11290717
- nuo-1 (NADH dehydrogenase): involved in, IMP PMID:11410594
- pak-1 (Serine/threonine-protein kinase pak-1): involved in, IGI with let-502 PMID:19675126; IEA
- pat-12 (Protein pat-12): involved in, IMP PMID:21130760
- pen-2 (Gamma-secretase subunit pen-2): involved in, IMP PMID:12110170
- pha-4 (Defective pharyngeal development protein 4): involved in, IMP PMID:7607089
- rib-2 (Exostosin-like-3 homolog): involved in, IMP PMID:17237233
- rnp-4 (RNA-binding protein rnp-4): involved in, IMP PMID:14706697
- tut-1 (Cytoplasmic tRNA 2-thiolation protein 1): involved in, IGI with elpc-2 PMID:19593383; IGI with elpc-1 PMID:19593383
- unc-15 (Paramyosin): involved in, IBA
- vab-15 (Homeobox protein vab-15): involved in, IMP PMID:11333230; IBA
- vab-19 (ANK_REP_REGION domain-containing protein): involved in, IMP PMID:14534136
- wve-1 (WH2 domain-containing protein;Wiskott-Aldrich syndrome protein family member): involved in, IGI with wsp-1 PMID:15280232; IMP PMID:15280232
- zoo-1 (Tight junction protein ZO-1): involved in, IMP PMID:18718757

Further genes annotated to more specific terms (105):
umps-1, mom-4, sem-4, gad-2, drag-1, end-1, hda-1, magu-2, smg-2, sym-2, arx-4, vab-23, let-413, nob-1, dpy-18, ugt-23, lin-53, lin-36, rab-8, unc-70, par-6, pxn-2, med-1, skn-1, apy-1,
gex-3, ubc-18, ptp-3, tbx-9, wrm-1, mig-14, paf-2, smg-5, fhod-1, hlh-8, pop-1, gex-2, elt-7, tbx-8, sem-2, smg-6, mes-1, hmp-2, sdz-27, sys-1, unc-62, sdz-6, sma-1, vab-1, ceh-34,
med-2, ccb-1, wsp-1, efl-1, let-858, uaf-1, tbx-35, arx-7, toca-1, cdh-3, ceh-16, vet-6, apx-1, toca-2, arx-2, mab-20, end-3, spc-1, par-3, mog-4, let-653, eff-1, hmp-1, ceh-20, lin-37,
fozi-1, pie-1, lin-35, arx-6, lin-59, jac-1, lit-1, src-1, ddx-23, hmr-1, sdz-28, pal-1, ama-1, wip-1, gad-1, mog-5, vha-17, arx-5, sdz-31, frk-1, ceh-51, tap-1, rsf-1, let-381, arx-1,
sup-37, mlc-4, let-418, efn-4, ten-1

GO term: embryonic morphogenesis
The process in which anatomical structures are generated and organized during the embryonic phase. The embryonic phase begins with zygote formation. The end of the embryonic phase is organism-specific. For example, it would be at birth for mammals, larval hatching for insects and seed dormancy in plants.
Identifier: GO:0048598
Synonyms: embryonic anatomical structure morphogenesis
Parent terms: is a anatomical structure morphogenesis; part of embryo development
Child terms with annotated genes: gastrulation (57); embryonic body morphogenesis (37); morphogenesis of embryonic epithelium (15); embryonic organ morphogenesis (31); embryonic ectodermal digestive tract morphogenesis (6)
